Organism: Caenorhabditis elegans
Source: Gene Ontology annotations
Aspect: biological process
Evidence codes: IGI genetic interaction

Genes annotated directly (10):
- mec-10 (Degenerin mec-10): involved in, IGI with mec-5 PMID:8692859; IGI with mec-6 PMID:8692859; IGI with mec-4 PMID:8692859
- mec-12 (Detyrosinated tubulin alpha-3 chain): involved in, IGI with mec-5 PMID:8692859; IGI with mec-6 PMID:8692859; IGI with mec-7 PMID:8692859; IGI with mec-4 PMID:8692859; 2 more
- mec-14 (NADP-dependent oxidoreductase domain-containing protein): involved in, IGI with mec-5 PMID:8692859; IGI with mec-6 PMID:8692859
- mec-15 (F-box/WD repeat-containing protein mec-15): involved in, IGI with mec-5 PMID:8692859; IGI with mec-7 PMID:8692859; IGI with mec-4 PMID:8692859; IGI with mec-12 PMID:8692859
- mec-2 (Band 7 domain-containing protein;Mechanosensory protein 2): involved in, IGI with mec-5 PMID:8692859; IGI with mec-6 PMID:8692859; IGI with mec-4 PMID:8692859; IGI with mec-12 PMID:8692859
- mec-4 (Degenerin mec-4): involved in, IGI with mec-5 PMID:8692859; IGI with mec-6 PMID:8692859; IGI with mec-7 PMID:8692859; IGI with mec-10 PMID:8692859; 3 more
- mec-6 (Mechanosensory abnormality protein 6): involved in, IGI with mec-5 PMID:8692859; IGI with mec-4 PMID:8692859; IGI with mec-10 PMID:8692859; IGI with mec-12 PMID:8692859; 2 more
- mec-7 (Tubulin beta-1 chain): involved in, IGI with mec-5 PMID:8692859; IGI with mec-4 PMID:8692859; IGI with mec-12 PMID:8692859; IGI with mec-15 PMID:8692859
- mec-9 (Kunitz/Bovine pancreatic trypsin inhibitor domain protein): involved in, IGI with mec-5 PMID:8692859
- mtd-1 (Protein mtd-1): involved in, IGI with mec-6 PMID:12385749

GO term: positive regulation of detection of mechanical stimulus involved in sensory perception of touch
Any process that activates or increases the frequency, rate or extent of detection of mechanical stimulus involved in sensory perception of touch.
Identifier: GO:1905789
Synonyms: positive regulation of perception of touch, detection of mechanical stimulus; positive regulation of perception of touch, sensory detection of mechanical stimulus; positive regulation of perception of touch, sensory transduction of mechanical stimulus; positive regulation of sensory detection of mechanical stimulus during perception of touch; positive regulation of sensory transduction of mechanical stimulus during perception of touch; positive regulation of tactition, sensory detection of mechanical stimulus
Parent terms: is a positive regulation of nervous system process; is a positive regulation of response to external stimulus
Regulates: positively regulates detection of mechanical stimulus involved in sensory perception of touch
